GO term: snRNA metabolic process
Species: Homo sapiens
Database: Gene Ontology annotations
Description: The chemical reactions and pathways involving snRNA, small nuclear RNA, any of various low-molecular-mass RNA molecules found in the eukaryotic nucleus as components of the small nuclear ribonucleoprotein.
Identifier: GO:0016073
Synonyms: snRNA metabolism
Parent terms: is a RNA metabolic process
Child terms with annotated genes: snRNA transcription (15); snRNA catabolic process (5); snRNA processing (39)
Aspect: biological process
Evidence codes: IDA direct assay

Genes annotated directly (1):
- MEPCE (methylphosphate capping enzyme): involved in, IDA PMID:17643375; IDA PMID:19906723; IDA PMID:30559425

Further genes annotated to more specific terms (58):
CDK7, DKC1, ELL, ELL2, ELL3, EXOSC10, EXOSC2, EXOSC3, EXOSC4, EXOSC5, EXOSC6, EXOSC7, EXOSC8, EXOSC9, FTO, ICE1, ICE2, INTS1, INTS10, INTS11, INTS12, INTS13, INTS14, INTS15, INTS2,
INTS3, INTS4, INTS5, INTS6, INTS6L, INTS7, INTS8, INTS9, LARP7, METTL16, METTL4, MTREX, NHP2, NOP10, POLR3B, PPP2CA, PPP2R1A, RBM7, RPAP2, SAGE1, SAGE2P, SNAPC1, SNAPC2, SNAPC3, SNAPC4,
SNAPC5, TOE1, TUT1, USB1, USPL1, ZC3H8, ZCCHC7, ZCCHC8
